Organism: Mus musculus
Source: Alliance of Genome Resources curated wild-type expression
Aspect: anatomical structure

Genes expressed here (288):
- Mdfi: (TS23, RNA in situ) PMID:21267068
- Nrf1: (TS23, RNA in situ) PMID:21267068
- Id2: (TS24, immunohistochemistry) PMID:19175360
- Pcdhga12: (TS23, RNA in situ) PMID:21267068
- Plcd1: (TS23, RNA in situ) PMID:21267068
- Entpd3: (TS23, RNA in situ) PMID:21267068
- Mir763: (TS23, RNA in situ) PMID:21267068
- Cfap119: (TS23, RNA in situ) PMID:21267068
- Lepr: (TS23, RNA in situ) PMID:21267068
- Panx3: (TS23, RNA in situ) PMID:21267068
- Plcg2: (TS23, RNA in situ) PMID:21267068
- Ptprv: (TS23, RNA in situ) PMID:21267068
- Zfp932: (TS23, RNA in situ) PMID:21267068
- Mir721: (TS23, RNA in situ) PMID:21267068
- Sik3: (TS23, immunohistochemistry) PMID:22318228
- Sgms2: (TS23, RNA in situ) PMID:21267068
- Lhx4 (LIM homeobox protein 4): (TS23, RNA in situ) PMID:21267068
- Ecrg4: (TS23, RNA in situ) PMID:21267068
- Gaa: (TS23, RNA in situ) PMID:21267068
- Nans: (TS23, RNA in situ) PMID:21267068
- Rap1gap: (TS23, RNA in situ) PMID:21267068
- Mir300: (TS23, RNA in situ) PMID:21267068
- Aspn: (TS23, RNA in situ) PMID:11152695
- Bcl9l: (TS23, RNA in situ) PMID:21267068
- Itga11: (TS23, RNA in situ) PMID:21267068
- Msrb3: (TS23, RNA in situ) PMID:21267068
- Creb3l1 (cAMP responsive element binding protein 3-like 1): (TS23, RNA in situ) PMID:21267068
- Cdh13 (cadherin 13): (TS23, RNA in situ) PMID:21267068
- Cd40lg (CD40 ligand): (TS23, RNA in situ) PMID:21267068
- Sh3glb2: (TS23, RNA in situ) PMID:21267068
- Arsb: (TS23, RNA in situ) PMID:21267068
- Mmp2: (TS24, RNA in situ) PMID:7669731
- Upk2: (TS23, RNA in situ) PMID:21267068
- Rgs7 (regulator of G protein signaling 7): (TS23, RNA in situ) PMID:21267068
- Cops7b: (TS23, RNA in situ) PMID:21267068
- Ubxn10: (TS23, RNA in situ) PMID:21267068
- Jdp2: (TS23, RNA in situ) PMID:21267068
- Fosb: (TS25, immunohistochemistry) PMID:8668344
- Smpd3: (TS23, RNA in situ) PMID:21267068
- Lypd10 (Ly6/PLAUR domain containing 10): (TS23, RNA in situ) PMID:21267068
- Stk36 (serine/threonine kinase 36): (TS23, RNA in situ) PMID:21267068
- Runx1: (TS27, knock-in reporter) PMID:12811823
- Stk35: (TS23, RNA in situ) PMID:21267068
- Ptch1: (TS23, RNA in situ) PMID:21267068
- Mir375: (TS23, RNA in situ) PMID:21267068
- Tex48: (TS23, RNA in situ) PMID:21267068
- Fmod: (TS23, RNA in situ) PMID:21267068
- Aoc1l3: (TS23, RNA in situ) PMID:21267068
- Papss2: (TS23, RNA in situ) PMID:21267068
- Gli1: (TS23, RNA in situ) PMID:21267068
- Tmc5: (TS23, RNA in situ) PMID:21267068
- Dad1: (TS23, RNA in situ) PMID:21267068
- Lars1: (TS23, RNA in situ) PMID:21267068
- Fgf17: (TS23, RNA in situ) PMID:10381577
- Phospho1: (TS23, RNA in situ) PMID:21267068
- Loxl4: (TS23, RNA in situ) PMID:21267068
- Mia: (TS23, RNA in situ) PMID:21267068
- Cyfip2 (cytoplasmic FMR1 interacting protein 2): (TS23, RNA in situ) PMID:21267068
- Itpr3: (TS23, RNA in situ) PMID:21267068
- Smim14: (TS23, RNA in situ) PMID:21267068
- Gpx7: (TS23, RNA in situ) PMID:21267068
- Cthrc1: (TS23, RNA in situ) PMID:21267068
- Tnfsf9: (TS23, RNA in situ) PMID:21267068
- Unc5a: (TS23, RNA in situ) PMID:21267068
- Tyrp1: (TS23, RNA in situ) PMID:21267068
- Mmp13: (TS25, RNA in situ) PMID:7768998; (TS24, RNA in situ) PMID:7669731
- Mir493: (TS23, RNA in situ) PMID:21267068
- Cd248: (TS23, RNA in situ) PMID:21267068
- Chad: (TS23, RNA in situ) PMID:21267068
- Grm4: (TS23, RNA in situ) PMID:21267068
- Pop5: (TS23, RNA in situ) PMID:21267068
- Tcof1: (TS23, RNA in situ) PMID:21267068
- Mir291a: (TS23, RNA in situ) PMID:21267068
- Fbln7: (TS23, RNA in situ) PMID:21267068
- Atp6v0a2: (TS23, RNA in situ) PMID:21267068
- Mospd2: (TS23, RNA in situ) PMID:21267068
- Marchf2: (TS23, RNA in situ) PMID:21267068
- Cebpz (CCAAT/enhancer binding protein zeta): (TS23, RNA in situ) PMID:21267068
- Faap100: (TS23, RNA in situ) PMID:21267068
- Mir326: (TS23, RNA in situ) PMID:21267068
- Ifi205: (TS23, RNA in situ) PMID:21267068
- Il17rc: (TS23, RNA in situ) PMID:21267068
- Mir540: (TS23, RNA in situ) PMID:21267068
- Tnfsf4: (TS23, RNA in situ) PMID:21267068
- BC039771: (TS23, RNA in situ) PMID:21267068
- Brpf3: (TS23, RNA in situ) PMID:21267068
- P4ha3: (TS23, RNA in situ) PMID:21267068
- 2310057M21Rik: (TS23, RNA in situ) PMID:21267068
- Cd44: (TS23, RNA in situ) PMID:21267068
- Cnot7: (TS23, RNA in situ) PMID:21267068
- Wscd2: (TS23, RNA in situ) PMID:21267068
- Trmt10a: (TS23, RNA in situ) PMID:21267068
- Gpr19 (G protein-coupled receptor 19): (TS23, RNA in situ) PMID:21267068
- Ncmap (noncompact myelin associated protein): (TS23, RNA in situ) PMID:21267068
- Oas1a: (TS23, RNA in situ) PMID:21267068
- Nexmif: (TS23, RNA in situ) PMID:21267068
- Cenps: (TS23, RNA in situ) PMID:21267068
- Clmb (calcimembrin): (TS23, RNA in situ) PMID:21267068
- Cytl1: (TS23, RNA in situ) PMID:21267068
- Sult1c2: (TS23, RNA in situ) PMID:21267068
- Cd70 (CD70 antigen): (TS23, RNA in situ) PMID:21267068
- Gpa33: (TS23, RNA in situ) PMID:21267068
- Eln: (TS23, RNA in situ) PMID:21267068
- U2af1 (U2 small nuclear ribonucleoprotein auxiliary factor (U2AF) 1): (TS23, RNA in situ) PMID:21267068
- Cadm2: (TS23, RNA in situ) PMID:21267068
- Scn5a: (TS23, RNA in situ) PMID:21267068
- Tnfsf12: (TS23, RNA in situ) PMID:21267068
- Ehd4: (TS23, RNA in situ) PMID:21267068
- Cadps2: (TS23, RNA in situ) PMID:21267068
- Cul7: (TS23, RNA in situ) PMID:21267068
- Stx11: (TS23, RNA in situ) PMID:21267068
- Zc3h18: (TS23, RNA in situ) PMID:21267068
- Cpxm1: (TS24, RNA in situ) PMID:10073577
- Mir539: (TS23, RNA in situ) PMID:21267068
- Foxi1: (TS23, RNA in situ) PMID:21267068
- Pcdhb10: (TS23, RNA in situ) PMID:21267068
- Ing4: (TS23, RNA in situ) PMID:21267068
- Mir93: (TS23, RNA in situ) PMID:21267068
- Mir34b: (TS23, RNA in situ) PMID:21267068
- Mir218-1: (TS23, RNA in situ) PMID:21267068
- Bhlhb9: (TS23, RNA in situ) PMID:21267068
- Mir770: (TS23, RNA in situ) PMID:21267068
- Olfml2b: (TS23, RNA in situ) PMID:21267068
- Cd59a (CD59a antigen): (TS23, RNA in situ) PMID:21267068
- Ccl27a (C-C motif chemokine ligand 27A): (TS23, RNA in situ) PMID:21267068
- Cfh: (TS23, RNA in situ) PMID:21267068
- Adrm1: (TS23, RNA in situ) PMID:21267068
- Pik3c3: (TS23, RNA in situ) PMID:21267068
- Arhgap27: (TS23, RNA in situ) PMID:21267068
- Mir218-2: (TS23, RNA in situ) PMID:21267068
- Mir668: (TS23, RNA in situ) PMID:21267068
- Rsph1: (TS23, RNA in situ) PMID:21267068
- E330013P04Rik: (TS23, RNA in situ) PMID:21267068
- Acsbg1: (TS23, RNA in situ) PMID:21267068
- Itga10: (TS23, RNA in situ) PMID:21267068
- Stmn3: (TS23, RNA in situ) PMID:21267068
- Thbs2: (TS26, immunohistochemistry) PMID:9705966
- Lyz3: (TS23, RNA in situ) PMID:21267068
- Col10a1: (TS23, RNA in situ) PMID:21267068; (TS28, knock-in reporter) PMID:25092332
- Fam91a1: (TS23, RNA in situ) PMID:21267068
- Colec12: (TS23, RNA in situ) PMID:21267068
- Cgref1 (cell growth regulator with EF hand domain 1): (TS23, RNA in situ) PMID:21267068
- Cep152: (TS23, RNA in situ) PMID:21267068
- Slc25a39: (TS23, RNA in situ) PMID:21267068
- Mir292 (microRNA 292): (TS23, RNA in situ) PMID:21267068
- Ucma: (TS27, immunohistochemistry) PMID:18156182; (TS27, RNA in situ) PMID:18156182
- Ssr1: (TS23, RNA in situ) PMID:21267068
- Tnfaip1: (TS23, RNA in situ) PMID:21267068
- Dct: (TS23, RNA in situ) PMID:21267068
- Kif5a: (TS23, RNA in situ) PMID:21267068
- Prob1: (TS23, RNA in situ) PMID:21267068
- Mir331 (microRNA 331): (TS23, RNA in situ) PMID:21267068
- Actrt2: (TS23, RNA in situ) PMID:21267068
- Foxp1: (TS23, RNA in situ) PMID:21267068
- Mapk8ip2: (TS23, RNA in situ) PMID:21267068
- Ccn2: (TS23, RNA in situ) PMID:21267068
- Apba2: (TS23, RNA in situ) PMID:21267068
- Pde1b: (TS23, RNA in situ) PMID:21267068
- Mir484 (microRNA 484): (TS23, RNA in situ) PMID:21267068
- Ebi3: (TS23, RNA in situ) PMID:21267068
- Cit (citron): (TS23, RNA in situ) PMID:21267068
- Tmsb15l: (TS23, RNA in situ) PMID:21267068
- Stard3nl: (TS23, RNA in situ) PMID:21267068
- Eps8l2: (TS24, RNA in situ) PMID:14565974
- Mir697: (TS23, RNA in situ) PMID:21267068
- Runx3: (TS23, RNA in situ) PMID:21267068
- Slc22a6: (TS23, RNA in situ) PMID:21267068
- Fcgrt: (TS23, RNA in situ) PMID:21267068
- Mir350: (TS23, RNA in situ) PMID:21267068
- Ttc16: (TS23, RNA in situ) PMID:21267068
- Dnajc18: (TS23, RNA in situ) PMID:21267068
- Ndufv2: (TS23, RNA in situ) PMID:21267068
- Runx2: (TS23, RNA in situ) PMID:21267068
- Tgfbi: (TS23, RNA in situ) PMID:21267068; (TS24, RNA in situ) PMID:12963107
- Commd9: (TS23, RNA in situ) PMID:21267068
- Ccl27al (C-C motif chemokine ligand 27A like): (TS23, RNA in situ) PMID:21267068
- Col9a1: (TS23, RNA in situ) PMID:21267068
- Matn1: (TS23, RNA in situ) PMID:21267068
- C1qtnf7: (TS23, RNA in situ) PMID:21267068
- A530013C23Rik: (TS23, RNA in situ) PMID:21267068
- Tmem97: (TS23, RNA in situ) PMID:21267068
- Noa1: (TS23, RNA in situ) PMID:21267068
- Mir676 (microRNA 676): (TS23, RNA in situ) PMID:21267068
- Por: (TS25, RT-PCR) PMID:10633870
- Satb2: (TS23, RNA in situ) PMID:21267068
- Spmip6: (TS23, RNA in situ) PMID:21267068
- Slc34a1: (TS23, RNA in situ) PMID:21267068
- H2-T22: (TS23, RNA in situ) PMID:21267068
- Pfkfb3: (TS23, RNA in situ) PMID:21267068
- Bmp7: (TS23, RNA in situ) PMID:7605753
- Rflna (refilin A): (TS23, RNA in situ) PMID:21267068
- Irx5: (TS23, RNA in situ) PMID:21267068
- Mir671: (TS23, RNA in situ) PMID:21267068
- Ramp1: (TS23, RNA in situ) PMID:21267068
- Rab11fip4: (TS23, RNA in situ) PMID:21267068
- Tnc: (TS23, RNA in situ) PMID:21267068
- Timp1: (TS25, RNA in situ) PMID:1480037
- E130006D01Rik: (TS23, RNA in situ) PMID:21267068
- Zcchc3 (zinc finger, CCHC domain containing 3): (TS23, RNA in situ) PMID:21267068
- Dcbld1: (TS23, RNA in situ) PMID:21267068
- Twsg1 (twisted gastrulation BMP signaling modulator 1): (TS27, RNA in situ) PMID:16905550; (TS25, RNA in situ) PMID:16905550
- Cd36: (TS23, RNA in situ) PMID:21267068
- Trpv4: (TS23, RNA in situ) PMID:21267068
- Htra1: (TS23, RNA in situ) PMID:21267068
- Podn (podocan): (TS23, RNA in situ) PMID:21267068
- Crygd: (TS23, RNA in situ) PMID:21267068
- Fam163b (family with sequence similarity 163, member B): (TS23, RNA in situ) PMID:21267068
- Reg4: (TS23, RNA in situ) PMID:21267068
- Pop4: (TS23, RNA in situ) PMID:21267068
- Tox: (TS23, RNA in situ) PMID:21267068
- Mvk: (TS23, RNA in situ) PMID:21267068
- Tut7: (TS23, RNA in situ) PMID:21267068
- Slc36a2: (TS23, RNA in situ) PMID:21267068
- Emp3: (TS23, RNA in situ) PMID:21267068
- Paqr4: (TS23, RNA in situ) PMID:21267068
- Fancc: (TS24, RNA in situ) PMID:8789444; (TS27, RNA in situ) PMID:8789444; 1 more
- Mir434: (TS23, RNA in situ) PMID:21267068
- Fgfrl1 (fibroblast growth factor receptor-like 1): (TS23, RNA in situ) PMID:21267068
- Rit1: (TS23, RNA in situ) PMID:21267068
- Hs3st1: (TS23, RNA in situ) PMID:21267068
- Thy1: (TS23, RNA in situ) PMID:21267068
- Pthlh (parathyroid hormone-like peptide): (TS27, knock-in reporter) PMID:16355280
- Rarg: (TS23, RNA in situ) PMID:21267068
- Acot6: (TS23, RNA in situ) PMID:21267068
- Ndufb11b: (TS23, RNA in situ) PMID:21267068
- Ccn4 (cellular communication network factor 4): (TS23, RNA in situ) PMID:21267068
- Magi1: (TS23, RNA in situ) PMID:21267068
- Unc5cl: (TS23, RNA in situ) PMID:21267068
- Fam174b: (TS23, RNA in situ) PMID:21267068
- Mir291b: (TS23, RNA in situ) PMID:21267068
- Fzr1: (TS23, RNA in situ) PMID:21267068
- Skint4: (TS23, RNA in situ) PMID:21267068
- Mmp9: (TS23, RNA in situ) PMID:21267068
- Shc2: (TS23, RNA in situ) PMID:21267068
- Tmem50b: (TS23, RNA in situ) PMID:21267068
- Hhip (Hedgehog-interacting protein): (TS23, RNA in situ) PMID:21267068
- Mir34c: (TS23, RNA in situ) PMID:21267068
- Wwp2: (TS23, RNA in situ) PMID:21267068
- Suz12: (TS23, RNA in situ) PMID:21267068
- Hpse: (TS23, RNA in situ) PMID:21267068
- Plekhb1: (TS23, RNA in situ) PMID:21267068
- Fos: (TS25, immunohistochemistry) PMID:8668344
- Cd200: (TS23, RNA in situ) PMID:21267068
- Pdx1: (TS23, RNA in situ) PMID:21267068
- Haus4: (TS23, RNA in situ) PMID:21267068
- Tsga10ip: (TS23, RNA in situ) PMID:21267068
- Ets2: (TS23, RNA in situ) PMID:21267068
- Mir499: (TS23, RNA in situ) PMID:21267068
- Clca3a1 (chloride channel accessory 3A1): (TS23, RNA in situ) PMID:21267068
- Adam32: (TS23, RNA in situ) PMID:21267068
- Caly: (TS23, RNA in situ) PMID:21267068
- Peli2 (pellino 2): (TS23, RNA in situ) PMID:21267068
- Slc8a3: (TS23, RNA in situ) PMID:21267068
- Tmem132d: (TS23, RNA in situ) PMID:21267068
- Tmc3: (TS23, RNA in situ) PMID:21267068
- Krt27: (TS23, RNA in situ) PMID:21267068
- Cyb561d2: (TS23, RNA in situ) PMID:21267068
- Esr1: (TS26, immunohistochemistry) PMID:18513276; (TS24, immunohistochemistry) PMID:18513276; 2 more
- Deaf1: (TS23, RNA in situ) PMID:21267068
- Epyc: (TS23, RNA in situ) PMID:21267068
- Mettl22: (TS23, RNA in situ) PMID:21267068
- Pdc: (TS23, RNA in situ) PMID:21267068
- Tmc1: (TS23, RNA in situ) PMID:21267068
- Serpinh1: (TS23, immunohistochemistry) PMID:9880236; (TS26, immunohistochemistry) PMID:9880238
- Ribc2: (TS23, RNA in situ) PMID:21267068
- Gpld1: (TS24, immunohistochemistry) PMID:15946906
- Klk7: (TS23, RNA in situ) PMID:21267068
- Mir615 (microRNA 615): (TS23, RNA in situ) PMID:21267068
- Col2a1: (TS27, RT-PCR) PMID:19932774; (TS23, immunohistochemistry) PMID:9880236; 2 more
- Cdh12: (TS23, RNA in situ) PMID:21267068
- Smagp (small cell adhesion glycoprotein): (TS23, RNA in situ) PMID:21267068
- Mir501: (TS23, RNA in situ) PMID:21267068
- Pdzrn4 (PDZ domain containing RING finger 4): (TS23, RNA in situ) PMID:21267068
- Pebp4: (TS23, RNA in situ) PMID:21267068
- Frmd8: (TS23, RNA in situ) PMID:21267068
- Tcam1: (TS23, RNA in situ) PMID:21267068
- Mir503 (microRNA 503): (TS23, RNA in situ) PMID:21267068
- Mir320: (TS23, RNA in situ) PMID:21267068
- Grem1: (TS23, RNA in situ) PMID:21267068
- Kcnmb1: (TS23, RNA in situ) PMID:21267068
- Apc2: (TS23, RNA in situ) PMID:21267068
- Ctnnb1: (TS26, immunohistochemistry) PMID:24670389; (TS26, western) PMID:24670389
- Gprin1: (TS23, RNA in situ) PMID:21267068
- Zfp469: (TS23, RNA in situ) PMID:21267068
- Zfp553: (TS23, RNA in situ) PMID:21267068
- Gucy1a1: (TS23, RNA in situ) PMID:21267068
- Mir505: (TS23, RNA in situ) PMID:21267068
- Col24a1 (collagen, type XXIV, alpha 1): (TS23, RNA in situ) PMID:21267068

Structure: scapula
Identifier: EMAPA:18722
Parent terms: is a girdle bone; is a shoulder bone; part of pectoral girdle skeleton
